Hoxa10 (homeobox A10)
Mus musculus, RegNetwork

Targets (9):
Alx4, Ccng1, Ccng2, Elob, Gmnn, Meis1, Pbx1, Pbx2, Spi1
